Transcription factor: ELF3 (E74 like ETS transcription factor 3)
Species: Homo sapiens
Database: ChEA3, Enrichr query co-occurrence library
Content: the 300 genes that most often appear with the factor in gene lists submitted for enrichment analysis

Co-occurring genes (299):
BHLHE40, KRT19, KRT8, FOS, CLDN4, FZR1, EGR1, GDF15, HOOK2, KRT18, KLF4, ATF3, CLDN7, EPCAM, DDIT4, JUN, EHF, PRSS8, NCOA3, ID1, KLF5, GPRC5A, CDKN1A, REXO2, IER3,
LCN2, CSTB, DUSP12, HOOK1, EFNA1, MUC1, TINAGL1, AURKB, ATP1B1, BTG2, KLF6, SPINT1, KRT7, DDR2, LGALS3, JUNB, MYC, SDC4, TXNIP, TACSTD2, SOX9, LAMB3, SLC38A1, SGK1, BCL3,
SCNN1A, HSPB1, DHRS3, LAD1, AGR2, GATD3, CCN1, NFKBIA, S100A6, JUP, FXYD3, GADD45B, CHEK2, ERBB3, DSP, THBS1, ZFP36, ID3, WFDC2, CLDN3, GRB7, SLPI, IGFBP3, NDRG1, ID2,
CD9, LAMC2, TMPRSS2, EPHA2, VSIG2, PXDN, TSPAN1, IRF1, CYP1B1, ETS2, SPINT2, CCN2, GPX2, RAB25, CCND1, CD24, SOX4, DUSP6, FOXA1, EMP1, SOCS3, SLC2A1, CD55, TJP3, ST14,
PTP4A3, TGM2, PHLDA1, ADM, RBM47, CEBPD, S100A11P1, CXCL10, CEBPB, PPL, DUSP5, IRF6, CXXC1, PTGES, SERPINE1, EDN1, DLEC1, ALDH1A3, CLU, HMOX1, NUPR1, NFKBIZ, C3, GATA3, TNFAIP3,
FN1, AQP3, TM4SF1, ANXA3, ERRFI1, MPZL2, LRIG1, TNFAIP2, BCL6, MAL2, CITED2, MRTFA, CGN, BIRC3, ANXA2, ANXA1, ASS1, CNTN1, ADGRG1, LGALS3BP, TGFBI, HSPB8, RHOB, S100A10, PERP,
ESRP1, PRR15L, TNFRSF12A, ITM2C, MLPH, LGALS13, ISG20, TRIB1, FOSL2, S100A4, ITGB4, MT2A, S100A11, CA2, TMEM45B, AHNAK, ABCC3, TOB1, EZR, MLF2, FHL2, ICAM1, COL1A1, XBP1P1, KRT80,
PDZK1IP1, PRNP, PLK2, NR4A1, GADD45A, TSPAN8, BTG1, LSR, EPAS1, FLNB, SDC1, KCNK1, MAFF, SLC7A5, CELSR1, HBEGF, SERPINB8, TSC22D3, CD44, HRNR, RGS2, DSC3, SELENBP1, FOSB, F2RL1,
PTGS2, TNFSF10, CDH15, TGIF1, TUFT1, CRABP2, STC2, CKB, TMPRSS4, GBP2, JUND, VEGFA, PMEPA1, MYOF, PRSS23, PLAU, PLAUR, CTDSP2, AP1M2, RND3, GRHL2, S100P, S100A9, CXCR4, SLC7A11,
DUSP4, MAPK13, LMNA, IGFBP5, SERINC2, TAGLN2, PPARG, FOXQ1, CCL20, UPP1, GLUL, KLF9, LONP1, GSN, PLS1, GPNMB, IER5, VIM, PHLDA2, PLPPR3, PTPRF, EGLN3, SMIM29, MAFB, CXCL2,
PRKCSH, AREG, MGST1, CEACAM1, NQO1, RAP1GAP, ZFP36L2, PCDHB16, NEDD9, PFKFB3, MYB, FBXO32, RIPK4, F11R, PROM1, RHPN2, TIMP1, FTH1, PPP1R15A, POLR1G, PDLIM1, MVP, TPM1, STAT1, MYH7B,
SLC44A4, NHERF1, LGALS1, IFITM1, CXCL1, ARID5B, DDR1, IER2, ISG15, TFCP2L1, PDK4, WWC1, CTSH, DNPEP, LIF, CLDN1, INHBB, MELTF, GPX3, TNFRSF21, PIGR, ITGB6, H1-2, TOP2A
